negative regulation of ion transmembrane transporter activity (GO:0032413)
Caenorhabditis elegans, WormEnrichr library Coexpression Predicted GO Biological Process 2018

Set type: genes predicted for the term from their co-expression with genes already linked to it

Genes (200):
aat-5, abt-2, abts-3, ace-2, acr-5, acy-1, acy-2, acy-3, aex-3, amt-3, atgp-1, B0198.3, bug-1, cab-1, cal-4, camt-1, cca-1, ccb-1, cccp-1, cdk-14, cdka-1, ceh-18, ceh-24, cfi-1, cha-1,
che-12, cka-2, ckk-1, ckr-2, clip-1, cmk-1, cpna-5, daf-37, daf-4, daf-5, deb-1, dep-1, dgk-1, dkf-2, dlk-1, dop-1, dop-2, dop-5, dyc-1, dyn-1, eat-4, egl-10, egl-19, egl-2, egl-21,
egl-47, egl-8, exc-5, exc-7, F10E7.9, F21D12.3, F54C9.7, fbxl-1, feh-1, flp-1, frm-3, gar-1, gar-2, gar-3, gbb-1, gbb-2, gcy-12, glc-3, gnrr-4, gpa-3, gpa-7, gpcp-1, grk-2, hda-4, hif-1,
hlh-30, ida-1, inpp-1, jac-1, jnk-1, jph-1, K09E9.4, kcc-2, kcnl-2, kin-1, kin-2, kin-29, lad-2, let-756, lgc-31, lgc-39, lgc-50, lgc-56, lin-14, lin-18, lin-2, lin-59, lron-14, M03C11.1, madd-4,
mapk-15, marc-5, mca-3, mec-1, mef-2, mgl-2, mgl-3, mlk-1, mnk-1, nca-2, ncr-1, ncx-4, nep-2, nhr-6, nkb-1, nlg-1, nlp-14, npr-16, npr-3, olrn-1, par-1, pck-1, pde-1, pde-3, pde-4,
pde-6, pdfr-1, pkc-1, plc-1, plx-2, ptl-1, ptp-3, qui-1, rab-3, rbf-1, rga-6, rig-6, rimb-1, rpm-1, sad-1, saeg-1, sbt-1, scd-2, sem-4, ser-3, ser-4, slo-1, slo-2, sma-9, sng-1,
snt-3, snt-4, soc-2, sol-1, svh-5, syd-1, tag-180, tax-6, tbc-16, tbc-17, tbc-8, tmc-1, tom-1, tpa-1, trk-1, trp-1, trp-2, tub-2, twk-17, twk-39, tyra-3, ubc-17, unc-10, unc-103, unc-104,
unc-13, unc-14, unc-16, unc-18, unc-2, unc-31, unc-36, unc-41, unc-43, unc-44, unc-49, unc-53, unc-58, unc-64, unc-68, unc-7, unc-73, unc-77, unc-79, unc-80, unc-82, unc-9, vhp-1, zag-1, zfh-2
